Organism: Rattus norvegicus
Source: Gene Ontology annotations
Aspect: molecular function
Evidence codes: EXP inferred from experiment; IBA biological aspect of ancestor; IDA direct assay; IEA electronic annotation; IEP expression pattern; IMP mutant phenotype; ISO sequence orthology

Genes annotated directly (13):
- Ctnnd2 (catenin delta 2): enables, IDA (occurs in glutamatergic synapse; occurs in hippocampal formation) PMID:17687028; IEP (occurs in glutamatergic synapse; occurs in hippocampal formation) PMID:17687028; IMP (occurs in glutamatergic synapse; occurs in hippocampal formation) PMID:17687028
- Dlg1 (discs large MAGUK scaffold protein 1): enables, IBA; ISO
- Dlg2 (discs large MAGUK scaffold protein 2): enables, IBA; ISO
- Dlg3 (discs large MAGUK scaffold protein 3): enables, IDA (occurs in glutamatergic synapse; occurs in hippocampal formation) PMID:20357126; IMP (occurs in glutamatergic synapse; occurs in hippocampal formation) PMID:20357126; IBA
- Dlg4 (discs large MAGUK scaffold protein 4): enables, IDA (occurs in glutamatergic synapse; occurs in hippocampal formation) PMID:21525273; IMP (occurs in glutamatergic synapse; occurs in hippocampal formation) PMID:21525273; IBA
- Dlgap1 (DLG associated protein 1): enables, IDA (occurs in glutamatergic synapse; occurs in hippocampal formation) PMID:22328512; IMP (occurs in glutamatergic synapse; occurs in hippocampal formation) PMID:22328512
- Magi2 (membrane associated guanylate kinase, WW and PDZ domain containing 2): enables, IDA (occurs in glutamatergic synapse; occurs in hippocampal formation) PMID:22593065; IMP (occurs in glutamatergic synapse; occurs in hippocampal formation) PMID:22593065
- Mpp2 (MAGUK p55 scaffold protein 2): enables, IDA (occurs in glutamatergic synapse; occurs in hippocampal formation) PMID:27756895; IEP (occurs in glutamatergic synapse; occurs in hippocampal formation) PMID:27756895; IMP (occurs in glutamatergic synapse; occurs in hippocampal formation) PMID:27756895; ISO
- Ppfia2 (PPFI scaffold protein A2): enables, EXP (occurs in glutamatergic synapse; occurs in hippocampal formation) PMID:30021165; IDA (occurs in glutamatergic synapse; occurs in hippocampal formation) PMID:30021165; IMP (occurs in glutamatergic synapse; occurs in hippocampal formation) PMID:30021165
- Shank1 (SH3 and multiple ankyrin repeat domains 1): enables, IEA; ISO
- Shank2 (SH3 and multiple ankyrin repeat domains 2): enables, IDA (occurs in glutamatergic synapse; occurs in hippocampal formation) PMID:21217644; IMP (occurs in glutamatergic synapse; occurs in hippocampal formation) PMID:21217644
- Shank3 (SH3 and multiple ankyrin repeat domains 3): enables, IDA (occurs in glutamatergic synapse; occurs in brain) PMID:10433269; IEP (occurs in glutamatergic synapse; occurs in brain) PMID:10433269; IDA (occurs in glutamatergic synapse; occurs in hippocampal formation) PMID:21217644; IMP (occurs in glutamatergic synapse; occurs in hippocampal formation) PMID:21217644; 2 more
- Tanc2 (tetratricopeptide repeat, ankyrin repeat and coiled-coil containing 2): enables, EXP (occurs in glutamatergic synapse; occurs in hippocampal formation) PMID:30021165; IDA (occurs in glutamatergic synapse; occurs in hippocampal formation) PMID:30021165; IMP (occurs in glutamatergic synapse; occurs in hippocampal formation) PMID:30021165; IBA

GO term: structural constituent of postsynaptic density
The action of a molecule that contributes to the structural integrity of a postsynaptic density.
Identifier: GO:0098919
Parent terms: is a structural constituent of postsynaptic specialization
